Gene set: SCHIZOPHRENIA, BIPOLAR DISORDER OR RECURRENT MDD
Species: Homo sapiens
Database: Enrichr library GWAS Catalog 2025
Set type: genes mapped to variants associated with a trait
Resource: https://www.ebi.ac.uk/gwas

Genes (9):
NCBP3, FOXP2, TPBG, EHF, METTL9, ENPP6, UBE3D, MDFIC, PRDM5
